Set: TG(15:0/20:4(8Z,11Z,14Z,17Z)/18:2(9Z,12Z))
Species: Homo sapiens
Database: Harmonizome dataset HMDB Metabolites of Enzymes
Link: http://www.hmdb.ca/metabolites/HMDB43699
Set type: metabolite
Association: protein-metabolite associations by manual literature curation
Measurement: association by literature curation

Genes (34):
APOA1, APOA4, APOA5, APOB, APOC3, APOE, CD36, CEL, CES1, CETP, CPT1A, CPT1B, CPT2, DGAT1, DGAT2, LIPA, LIPC, LIPE, LIPF, LIPG, LPL, MGLL, MOGAT1, MOGAT2, MOGAT3,
MTTP, P4HB, PLB1, PNLIP, PNLIPRP1, PNLIPRP2, PNPLA3, PNPLA4, SLC27A1
